# Small Intestine - Terminal Ileum Male 20-29

Organism: Homo sapiens
Source: Enrichr library GTEx Tissues V8 2023
Set type: genes expressed above or below average in a tissue or tissue sample
Resource: https://gtexportal.org/home/

Up-regulated or higher (100):
ACSL5, ADAM28, ADAMDEC1, ADGRG7, ALPI, ANXA13, APOBEC1, BAIAP2L2, BANK1, BLK, C17orf78, CCL21, CCL25, CCR6, CCR9, CD19, CD1C, CD1D, CD40LG, CD79B, CDHR2, CEACAM18, CEACAM20, CLDN15, CNR2,
CTLA4, CXCR5, DEFA5, DEFA6, DERL3, DMBT1, ERICH4, FABP2, FABP6, FAM151A, FAM177B, FCMR, FCRL1, FCRL2, FCRL3, FCRL4, GBA3, GIMD1, GPR31, GPR82, HKDC1, HLA-DOB, HNF4G, IL17REL, IL24,
IL2RA, ITLN2, KCNJ13, KLHL6, LGALS2, MADCAM1, MALRD1, MEP1B, MS4A10, MTTP, MUC3A, MYO1A, MYRFL, NAALADL1, NLRC3, NLRP6, OR10G2, PARP15, PLA2G2D, RBP2, REG4, SCML4, SI, SIGLEC6, SIRPG,
SLC10A2, SLC15A1, SLC23A1, SLC25A53, SLC28A2, SLC5A9, SLC6A19, SLC7A9, SPIB, TIFAB, TM4SF20, TM6SF2, TMC8, TMEM253, TRAF3IP3, TREH, TTC24, UGT1A5, VIL1, VPREB3, XPNPEP2, ZNF101, ZNF107, ZNF80, ZNF831
